heterochromatin organization
Macaca mulatta, Gene Ontology annotations

Any process that results in the specification, formation or maintenance of the physical structure of eukaryotic heterochromatin, a compact and highly condensed form of chromatin.

Identifier: GO:0070828
Synonyms: heterochromatin organisation
Parent terms: is a chromatin organization
Child terms with annotated genes: heterochromatin formation (119); heterochromatin boundary formation (1)
Aspect: biological process
Evidence codes: IBA biological aspect of ancestor; IEA electronic annotation

Genes annotated directly (4):
- HP1BP3 (heterochromatin protein 1 binding protein 3): involved in, IBA; IEA
- SETD7 (SET domain containing 7, histone lysine methyltransferase): involved in, IEA; IBA
- SETDB1 (SET domain bifurcated histone lysine methyltransferase 1): involved in, IBA
- SETDB2 (SET domain bifurcated histone lysine methyltransferase 2): involved in, IBA

Genes annotated directly: involved in, IEA (4):
- CBX5 (chromobox 5)
- LOXL2 (lysyl oxidase like 2)
- SNAI1 (snail family transcriptional repressor 1)
- SUV39H1 (SUV39H1 histone lysine methyltransferase)

Further genes annotated to more specific terms (116):
A0A5F8AB41 A0A5F8ART4 ARB2A ATF7IP ATRX BAHD1 BAP1 BAZ2A BAZ2B BEND3 C19H19orf84 CBX1 CBX3 CDYL CENPV DNMT1 DNMT3A DNMT3L DOT1L EED EHMT2 EZH1 EZH2 F6PS34 F7C6W4
FKBP6 G2E3 H1-0 H1-2 H2AB3 H2AC1 H2AC12 H2AC13 H2AC14 H2AC16 H2AC20 H2AC21 H2AC6 H2AC8 H2AJ H2AX H2AZ2 HAT1 HDAC1 HDAC2 HDAC3 HELLS HMGA2 HNRNPK HNRNPU
JARID2 KAT8 KMT2D KMT5A LBR LMNA LMNB1 LMNB2 LOC695847 LOC705273 LRIF1 MACROH2A1 MACROH2A2 MAEL MBD1 MBD2 MBD3 MBD3L1 METTL3 MORC2 MPHOSPH8 NRDE2 PCGF3 PCGF5 PIWIL1
PIWIL2 PPHLN1 PPM1D RB1 RBM15 RBM15B RIF1 RLIM RRP8 RSF1 SIN3A SIRT1 SIRT2 SIRT6 SMARCA1 SMARCA2 SMARCA4 SMARCA5 SMARCAD1 SMCHD1 SMYD5 SPEN SPOCD1 SPTY2D1 SUV39H2
SUZ12 TASOR TDRD1 TDRD3 TDRD5 TDRD9 TNP1 TNRC18 TRIM28 UBR2 UBR5 UHRF1 YTHDC1 ZNF304 ZNF512 ZNFX1
